NUP107 (Homo sapiens): relations recorded in MSigDB transcription factor motif sets

NUP107 has its expression controlled by EGR2; ELK1; LEF1; NRF1; ONECUT1.